# estrogen response element binding

Organism: Gallus gallus
Source: Gene Ontology annotations
Aspect: molecular function
Evidence codes: IBA biological aspect of ancestor; IEA electronic annotation

Binding to an estrogen response element (ERE), a conserved sequence found in the promoters of genes whose expression is regulated in response to estrogen.

Genes annotated directly (4):
- ESR1 (estrogen receptor 1): enables, IBA; IEA
- ESR2 (estrogen receptor 2): enables, IBA; IEA
- ESRRG (estrogen related receptor gamma): enables, IBA; IEA
- TRIM24 (tripartite motif containing 24): enables, IEA

Genes annotated directly: enables, IBA (4):
- AR (androgen receptor)
- NR3C1 (nuclear receptor subfamily 3 group C member 1)
- NR6A1 (nuclear receptor subfamily 6 group A member 1)
- PGR (progesterone receptor)

Identifier: GO:0034056
Synonyms: ERE binding
Parent terms: is a RNA polymerase II cis-regulatory region sequence-specific DNA binding
